# FOXO1 (forkhead box O1)

Organism: Homo sapiens
Source: ChEA3 tissue library, brain
Content: genes co-expressed with the factor in samples of this tissue

Co-expressed genes (300):
KRT18P2, RP11-412B14.2, FERMT2, GNAT2, ACTL7A, LRGUK, EPS8, STK17A, RP11-345E19.2, RP11-497K15.1, SAT1, ZNF736P10Y, PSG1, GPR101, RP11-568K15.2, CNN3, MAN1A1, GJA1, ANO3, EDNRB, SPRY1, TNFRSF10C, ITGAV, ARHGAP29, SCN10A,
HTR2C, AHNAK, GPR149, P2RY1, LPCAT2, DRD3, RAB31, LUZP6, ERBIN, GPR88, PENK, KL, SYNDIG1L, ARSI, RASSF3, SLC7A11, AQP4, SPTLC2, CGNL1, DGKB, HTR4, KLHDC7A, ARPP21, CDH1, RP11-166N6.1,
RUNX2, FBXO36P1, ZDHHC20P1, IQGAP1, PIK3C2A, GHSR, CDH6, CLIC4, SLC6A2, RANBP3L, CCDC187, ADGRG6, ACVR1C, RNF133, SLC4A4, PODXL, GPR52, DSP, HAPLN1, KCNA4, KCTD12, CCDC71, KB-1247B1.1, SLC9A7, DGKH,
HSPG2, HIPK3, DRD1, S100A11, LIPA, PARP9, PDYN, KCTD4, GRAMD2B, RP5-1068B5.1, UTRN, TJP1, FREM2, EPAS1, TNFSF8, RP11-496I2.4, DSC2, SYTL5, PALLD, WWC3, RP11-402G3.3, PRKCH, DST, PRR15, RC3H2,
LHFPL2, PRLR, ADD3, MCTP1, GPR75, CLDN6, RP11-489M13.3, PDE7B, ARAP2, LPP, SPESP1, CAVIN2, GPC5, IL6ST, ATP13A4, TPM1, LRATD2, HAND1, ITPR2, STAM2, KDR, RGS5, MAN2A1, GPR6, AMOT,
CSNK1G1, CTNNA3, MACF1, SGK1, TNFRSF8, ZDHHC20P3, FAT3, PRKCQ, LIFR, KRT18, ARHGAP5, PDLIM1, AKAP5, DUSP6, SUPV3L1, PSMC1P4, TIMP3, MATN2, ARPP19, PMP2, IGF2, PSMD1, RHOXF1P1, RP11-693N9.2, KRT8,
CALD1, CARD11, SPRED1, KCNAB1, SOAT2, RP11-81M19.3, SESN3, MERTK, PMP22, SAP18P3, FNDC3B, ADAMTSL4, ECPAS, TMT1A, EFCAB14, CA12, ZNF654, RAB39A, COCH, GLUD1, AP1M2, MAF, SLC38A2, CLEC1A, RHOBTB3,
SPINT1, DNAH6, CDH19, CRYBG3, RP11-1J11.1, NUP62CL, WDR1, ZNRF4, MRTFA, JCAD, ABCG2, CLTC, PREX2, ARHGAP18, TRPM7, TINAGL1, SEPTIN2, BBS2, SLC12A2, GABRP, PTPN11, YAP1, CDH3, CST2, SLK,
CHST15, LAMP2, USP9X, ETNPPL, LAMB1, CCNT2P1, DNAAF8, CPZ, AC152010.1, SLC2A3, CDK6, SLC9A3P1, PEAR1, PALS2, PPP1R3C, HADHB, RP11-485B17.10, SORBS1, ESRP1, PPP1R3B, KIAA0040, CYP2S1, NFATC2, TLR4, ZFYVE16,
MBNL1, NFAT5, FSTL1, TMED7, LIN28AP1, RP11-114F3.5, PICALM, WNT6, LYPD6B, PEAK1, ITGB6, UBE2H, STRN, ARHGAP42, ESCO1, DGKK, PHB1P19, RP11-524C21.1, SLC1A2, LPAR6, HHIP, FARSB, HDAC7, STOM, ZBED2,
IBTK, ENPEP, PPP1CB, KIF5B, ENAH, DDX60, TMTC1, EFEMP1, RP11-133N21.7, TM4SF18, MYO1D, L1TD1, FAM114A1, CEBPD, ACSS3, SASH1, GABRB1, SLC40A1, DENND2B, LYPLAL1, QKI, TGFB2, RP11-327P2.7, DOCK5, PHKA1P1,
RP11-300D11.3, EZR, ATP2B1, DNAJC3, SEPTIN7, SLC27A6, ZNF106, ATP8A1, LAMC1, CTSO, CTD-2339M3.1, KDM6A, RNF13, GTF2A1L, ATP8B4, PDE10A, GABRA4, RHOXF1P3, CPEB2, LPL, LAPTM4A, GASK1B, BNC1, GATA3, ANXA3
